SNU-423
Homo sapiens, Harmonizome dataset GDSC Cell Line Gene Expression Profiles

Set type: cell line
Association: gene-cell line associations by differential expression of gene across cell lines
Measurement: gene expression by microarray

High expression (78):
- CUL4B (cullin 4B)
- CNN1 (calponin 1)
- LAMP2 (lysosome associated membrane protein 2)
- PSG6 (pregnancy specific beta-1-glycoprotein 6)
- MOSPD1 (motile sperm domain containing 1)
- TGFB2 (transforming growth factor beta 2)
- PSG1 (pregnancy specific beta-1-glycoprotein 1)
- EDIL3 (EGF like and discoidin domains 3)
- NABP1 (nucleic acid binding protein 1)
- TRIM58 (tripartite motif containing 58)
- EDEM2 (ER degradation enhancing alpha-mannosidase like protein 2)
- KISS1 (KiSS-1 metastasis suppressor)
- PSG7 (pregnancy specific beta-1-glycoprotein 7)
- MMP24 (matrix metallopeptidase 24)
- PSG4 (pregnancy specific beta-1-glycoprotein 4)
- PSG9 (pregnancy specific beta-1-glycoprotein 9)
- PSG3 (pregnancy specific beta-1-glycoprotein 3)
- KLHL4 (kelch like family member 4)
- SRPX2 (sushi repeat containing protein X-linked 2)
- ROS1 (ROS proto-oncogene 1, receptor tyrosine kinase)
- FMO3 (flavin containing dimethylaniline monoxygenase 3)
- BICC1 (BicC family RNA binding protein 1)
- MYH9 (myosin heavy chain 9)
- PDE1C (phosphodiesterase 1C)
- PSG5 (pregnancy specific beta-1-glycoprotein 5)
- SIM1 (SIM bHLH transcription factor 1)
- NXT2 (nuclear transport factor 2 like export factor 2)
- HLF (HLF transcription factor, PAR bZIP family member)
- RAP2C (RAP2C, member of RAS oncogene family)
- ATP6AP2 (ATPase H+ transporting accessory protein 2)
- COL4A1 (collagen type IV alpha 1 chain)
- TENM2 (teneurin transmembrane protein 2)
- RBM3 (RNA binding motif protein 3)
- ANKRD1 (ankyrin repeat domain 1)
- SLC9A6 (solute carrier family 9 member A6)
- SYNPO2L (synaptopodin 2 like)
- PAWR (pro-apoptotic WT1 regulator)
- FSTL3 (follistatin like 3)
- ADAM12 (ADAM metallopeptidase domain 12)
- DYSF (dysferlin)
- PAMR1 (peptidase domain containing associated with muscle regeneration 1)
- GREM1 (gremlin 1, DAN family BMP antagonist)
- EPYC (epiphycan)
- SLC22A4 (solute carrier family 22 member 4)
- HSD3B1 (hydroxy-delta-5-steroid dehydrogenase, 3 beta- and steroid delta-isomerase 1)
- FPR1 (formyl peptide receptor 1)
- SCML1 (Scm polycomb group protein like 1)
- UGCG (UDP-glucose ceramide glucosyltransferase)
- CYP20A1 (cytochrome P450 family 20 subfamily A member 1)
- ATXN1 (ataxin 1)
- CPA4 (carboxypeptidase A4)
- SPDL1 (spindle apparatus coiled-coil protein 1)
- ORC3 (origin recognition complex subunit 3)
- GLIPR1 (GLI pathogenesis related 1)
- BDNF (brain derived neurotrophic factor)
- ACSL4 (acyl-CoA synthetase long chain family member 4)
- APP (amyloid beta precursor protein)
- PFDN1 (prefoldin subunit 1)
- CEP250 (centrosomal protein 250)
- SFRP1 (secreted frizzled related protein 1)
- ERCC6 (ERCC excision repair 6, chromatin remodeling factor)
- THBS1 (thrombospondin 1)
- TNC (tenascin C)
- SPEG (striated muscle enriched protein kinase)
- PDLIM7 (PDZ and LIM domain 7)
- LIN28A (lin-28 RNA binding posttranscriptional regulator A)
- SLC2A8 (solute carrier family 2 member 8)
- OLFML2A (olfactomedin like 2A)
- ZSCAN26 (zinc finger and SCAN domain containing 26)
- EDN1 (endothelin 1)
- PSG2 (pregnancy specific beta-1-glycoprotein 2)
- EIF6 (eukaryotic translation initiation factor 6)
- GFRA1 (GDNF family receptor alpha 1)
- TRPC4AP (transient receptor potential cation channel subfamily C member 4 associated protein)
- PTGDS (prostaglandin D2 synthase)
- TAGLN (transgelin)
- PPP4R2 (protein phosphatase 4 regulatory subunit 2)
- CRIM1 (cysteine rich transmembrane BMP regulator 1)

Low expression (189):
TSGA10, BMP7, SLC49A3, UGT2A1, PHYHIP, THPO, CD80, LEFTY1, GRAP, MMP3, CD53, MYOM2, RSPH14, CA2, S1PR5, MAN1C1, AQP8, DUOX2, GJB1, ZP4, PLCH2, ACP5, SLC25A22, RAB35, CELA3A,
GSTM5, GRIN2D, DSCR4, PER1, CUX2, GDF9, PTPRD, PAQR5, ELAPOR1, AVP, CYP4F12, ANK1, CFHR4, COX6C, DUSP9, ARF1P1, OPRL1, LILRB1, SLC15A1, KCNA1, BEST1, IFNA13, TNNI2, LRFN4, LIM2,
GYPE, VNN3P, MYCT1, MC5R, BMP3, OPA3, GRIN2B, AOC3, BCO1, TUBAL3, DGCR5, SOX30, CDC14A, DLL3, RGSL1, PAM16, IL19, YEATS2, DPH2, HUNK, RRH, LALBA, GDF3, HBA1, CLDN16,
ADORA3, KCNC2, RCC1, MYO15B, CORO2A, GDF2, HSPB3, KCNJ4, TCAP, KLK12, OVGP1, RBPJL, SLC11A1, GABRB1, TMPRSS2, SLC24A3, MAGEF1, SYN2, CCL21, TMOD2, GPR153, LGI2, MYNN, PRODH2, PPBP,
MCHR1, HAX1, S100G, DNTT, EIF2B5, TAF7L, RBM15, DHRS9, CXCL11, HSD11B2, FLJ42627, CCN4, PLCXD1, SPRR3, IFNA17, PPP3R1, P2RX6, AGTR1, CSTB, VSNL1, FBRS, ARID1A, LDHC, NCAN, EGFL6,
LBP, DLEU1, PIP5K1A, ARSF, SLC6A6, SH2D3C, AP1S1, ATP6V1G2, EBAG9, ARG1, TLR3, DNASE2B, OBP2A, CA7, RMST, GRIA2, CRYGA, CTRB2, CYLC2, NOS1AP, CRYM, CD3D, ALAS2, HIGD1B, FOXJ1,
COL5A3, TNK1, OR2C1, MAP1LC3C, AKT2, CCDC71, MMP17, OR7C1, NELL1, PZP, GEMIN7, CYC1, MMP27, SLC8A2, ANO1, CA5A, INTS12, LRRC32, EVX1, RCHY1, SLC12A1, JTB, LY6G6E, TIMM13, KMT2D,
UBE2D3, KLRB1, ATP12A, TBXAS1, SCN4A, AQP2, COX5A, GNG13, HPSE, EPHX2, PRND, PAX4, UPB1, GRPR
